# entropion

Organism: Homo sapiens
Source: Rat Genome Database disease ontology annotations
Evidence codes: IAGP association of genotype and phenotype

The turning inward (inversion) of the edge of the eyelid, with the tarsal cartilage turned inward toward the eyeball. (Dorland, 27th ed)

Genes annotated directly (2):
- CHD4 (chromodomain helicase DNA binding protein 4): IAGP from ClinVar PMID:25741868
- TUBB2B (tubulin beta 2B class IIb): IAGP from ClinVar PMID:25741868

Identifier: DOID:12397
Synonyms: Entropions
Parent terms: is a eyelid disease
